Organism: Homo sapiens
Source: miEAA, miRTarBase mature

microRNAs (2):
hsa-miR-30c-5p, hsa-miR-26b-5p

microRNA set: ARHGAP44
